Compound: Fluphenazine decanoate
Species: Homo sapiens
Database: DSigDB
Evidence: approved drug, PubChem bioassay activity

Targets (1):
- DRD2 (dopamine receptor D2)
